Phenotype: abnormal hindlimb joint morphology
Species: Mus musculus
Database: Mouse Genome Informatics, Mammalian Phenotype annotations of single-gene genotypes
Description: any structural anomaly of any limb joint that is part of a hindlimb
Identifier: MP:0030808
Synonyms: abnormal hind limb joint morphology
Parent terms: is a abnormal hindlimb morphology; is a abnormal limb joint morphology
Child terms with annotated genes: abnormal hip joint morphology (9); abnormal ankle joint morphology (3); abnormal knee joint morphology (9)

Genes whose perturbation gives this phenotype (1):
- Ids (iduronate 2-sulfatase): Ids<tm1Muen>/Y PMID:17876721; Ids<tm1Dkji>/Y PMID:20652491

Further genes annotated to more specific terms (20):
Ank, aol, Asah1, Bmal1, Bpnt2, Ccn3, Col11a1, Col1a2, Col9a1, Comp, Enpp1, Fgf9, Fign, Gsc, Hoxc10, Idua, Mdga2, Pbx4, Phex, Zeb1
